# glial cell-derived neurotrophic factor receptor activity

Organism: Homo sapiens
Source: Gene Ontology annotations
Aspect: molecular function
Evidence codes: IBA biological aspect of ancestor; IDA direct assay; IEA electronic annotation; TAS traceable author statement

Combining with glial cell line-derived neurotrophic factor and transmitting the signal from one side of the membrane to the other to initiate a change in cell activity.

Genes annotated directly (5):
- GFRA3 (GDNF family receptor alpha 3): enables, IDA (part of negative regulation of growth hormone receptor signaling pathway; has input RET) PMID:31535977; IEA
- GFRA2 (GDNF family receptor alpha 2): enables, TAS PMID:10829012; IDA PMID:29414779; IDA (part of negative regulation of growth hormone receptor signaling pathway; has input RET) PMID:31535977; IBA; 1 more
- GFRAL (GDNF family receptor alpha like): enables, IDA PMID:28846097; IDA PMID:28846098; IDA PMID:28846099; IDA PMID:28953886; 2 more
- GFRA4 (GDNF family receptor alpha 4): enables, IDA PMID:11116144; IBA; IEA
- GFRA1 (GDNF family receptor alpha 1): enables, TAS PMID:10829012; IDA (part of negative regulation of growth hormone receptor signaling pathway; has input RET) PMID:31535977; IEA

Identifier: GO:0016167
Synonyms: GDNF receptor activity; glial cell line-derived neurotrophic factor receptor activity
Parent terms: is a cytokine receptor activity
